positive regulation of early endosome to late endosome transport
Homo sapiens, miEAA, miRPathDB GO Biological process mature

microRNAs (2):
- hsa-miR-144-3p
- hsa-miR-200b-3p
